Set: cellular metal ion homeostasis (GO:0006875)
Species: Caenorhabditis elegans
Database: WormEnrichr library GO Biological Process GeneRIF Predicted zscore
Set type: genes predicted for the term from their co-expression with genes already linked to it

Genes (200):
abts-3 unk-1 gpa-17 fut-8 C26D10.4 pqn-24 Y55B1BL.1 math-26 gcy-22 him-4 camt-1 rege-1 vhp-1 pgp-10 gon-1 C27H5.2 hif-1 pde-6 tps-1 F28C1.3 crim-1 egl-19 mdl-1 fshr-1 lim-9
nhr-92 F42G2.2 gem-1 igeg-1 dct-6 F55H12.3 R10H1.1 egl-8 sma-9 plc-2 ace-2 jun-1 mgl-2 ptp-1 dig-1 lrk-1 K02A6.3 acy-3 unc-105 F25E2.3 exc-5 sma-5 mth-1 gcy-28 pmp-2
itr-1 T23F2.2 C26C6.9 tax-6 C30F12.5 hacl-1 set-18 C53A5.13 F13D2.1 tmem-24 T02C5.1 klp-4 lin-18 slo-2 gei-1 eri-12 unc-73 F07H5.3 pgp-11 npr-28 T25D10.1 prmn-1 F56D5.6 ncr-1 C14A4.12
F46G10.2 R05G6.10 stn-2 tat-2 tep-1 vab-10 abt-2 F41G4.8 lntl-1 C29F5.1 lgmn-1 mrp-1 dgk-5 plc-1 pbo-4 T19D12.6 sulp-8 srap-1 ric-19 ifo-1 wdr-62 T13H5.1 rskn-2 cest-5.2 hir-1
bli-3 epg-5 zip-12 C26D10.6 mpz-1 H10D12.2 tps-2 slo-1 unc-14 ceh-18 nhr-183 pgp-3 R07E3.1 mlt-3 tbc-7 nhr-5 F47G3.1 H03A11.2 Y106G6H.1 nhr-45 catp-5 Y47G6A.5 Y9C2UA.1 sma-10 nrfl-1
rpm-1 nhr-144 lrp-1 C34F6.10 coel-1 bbs-8 nep-2 bar-1 nhr-97 ipla-7 dlk-1 soc-2 wdfy-3 F35B12.10 egl-44 tpa-1 nhl-1 Y102A11A.3 ampd-1 smp-2 F09B12.3 K02E2.6 tmc-1 cccp-1 cest-26
dapk-1 K05F1.6 inpp-1 kin-29 pes-7 ZC247.2 catp-7 mlk-1 F32B5.6 egl-15 nhr-136 F07A11.4 nhr-8 kcc-2 T21C9.6 nhx-9 M04C3.1 unc-68 gcp-2.1 C44H9.5 unc-13 unc-36 C25F9.5 dyf-13 lin-2
unc-24 dec-7 F17C11.12 lfe-2 rbc-1 fig-1 hmit-1.3 F23H11.7 klf-1 pde-4 F54D1.6 ZC190.4 xdh-1 itx-1 cpz-2 unc-82 F32B5.7 C26B9.5 F35C11.4 unc-49 F26E4.3 sgca-1 unc-53 ZK1290.13 catp-1
